Organism: Homo sapiens
Source: CellMarker 2.0
Tissue: Esophagus
Condition: Esophageal Squamous Cell Carcinoma

Marker genes (3):
- LEF1 (lymphoid enhancer binding factor 1): experiment (PMID 34192657)
- CCR7 (C-C motif chemokine receptor 7): experiment (PMID 34192657)
- TCF7 (transcription factor 7): experiment (PMID 34192657)

Cell type: Naive T(Th0) cell, Esophagus, Esophageal Squamous Cell Carcinoma
Cell Ontology: CL:0000898
Papers: Dissecting the single-cell transcriptome network underlying esophagus non-malignant tissues and esophageal squamous cell carcinoma. EBioMedicine 2021 (PMID 34192657)
